Organism: Danio rerio
Source: Alliance of Genome Resources curated wild-type expression
Aspect: zebrafish anatomy

Genes expressed here (74):
- acta1a (actin alpha 1, skeletal muscle a): (Pharyngula:Prim-5, RNA in situ) PMID:19216761
- actn2b (actinin, alpha 2b): (Hatching:Long-pec, RNA in situ) PMID:22253474; (Pharyngula:Prim-5, RNA in situ) PMID:22253474
- alcama (activated leukocyte cell adhesion molecule a): (Hatching:Long-pec, immunohistochemistry) PMID:10102505; (Hatching:Long-pec, immunohistochemistry) PMID:15456722; 1 more
- alcamb (activated leukocyte cell adhesion molecule b): (Hatching:Long-pec, RNA in situ) PMID:16750657; (Pharyngula:Prim-15, RNA in situ) PMID:16750657
- ano1a (anoctamin 1, calcium activated chloride channel a): (Adult, RT-PCR) PMID:30631052
- ano1b (anoctamin 1, calcium activated chloride channel b): (Adult, RT-PCR) PMID:30631052
- atp1a2a (ATPase Na+/K+ transporting subunit alpha 2a): (Hatching:Long-pec, RNA in situ) PMID:23097043
- bag3 (BAG cochaperone 3): (Segmentation:26+ somites, RNA in situ) PMID:25273835; (Segmentation:14-19 somites, RNA in situ) PMID:25273835; 1 more
- ccn1l1 (cellular communication network factor 1, like 1): (Pharyngula:Prim-5, RNA in situ); (Pharyngula:High-pec, RNA in situ); 5 more
- cd151 (CD151 molecule): (Pharyngula:Prim-15, RNA in situ); (Pharyngula:Prim-5, RNA in situ); 3 more
- cdkn1ca (cyclin dependent kinase inhibitor 1Ca): (Pharyngula:Prim-5, RNA in situ) PMID:21147088; (Segmentation:14-19 somites, RNA in situ) PMID:21147088
- chchd10 (coiled-coil-helix-coiled-coil-helix domain containing 10): (Hatching:Long-pec, immunohistochemistry) PMID:39260590
- chrna1 (cholinergic receptor nicotinic alpha 1 subunit): (Larval:Protruding-mouth, expression assay) PMID:25080583
- cited4b (Cbp/p300 interacting transactivator with ED-rich tail 4b): (Pharyngula:Prim-5, RNA in situ) PMID:23789100; (Segmentation:10-13 somites, RNA in situ) PMID:23789100
- ckma (creatine kinase, M-type a): (Pharyngula:Prim-5, RNA in situ) PMID:21887258; (Pharyngula:Prim-5, RNA in situ) PMID:27477184; 1 more
- col6a1 (collagen, type VI, alpha 1): (Pharyngula:Prim-5, RNA in situ) PMID:31882701
- efemp2a (EGF-like fibulin extracellular matrix protein 2a): (Pharyngula:Prim-5, RNA in situ) PMID:16888327
- en2a (engrailed homeobox 2a): (Segmentation:14-19 somites, RNA in situ) PMID:17537787
- esrra (estrogen related receptor alpha): (Segmentation:14-19 somites, RNA in situ) PMID:17997606; (Segmentation:20-25 somites, RNA in situ); 5 more
- fhl1a (four and a half LIM domains 1a): (Segmentation:26+ somites, RNA in situ); (Pharyngula:Prim-5, RNA in situ); 1 more
- fhl1b (four and a half LIM domains 1b): (Larval:Protruding-mouth, RNA in situ) PMID:29735270
- fitm2 (fat storage inducing transmembrane protein 2): (Segmentation:20-25 somites, RNA in situ); (Segmentation:26+ somites, RNA in situ); 1 more
- flnca (filamin C, gamma a (actin binding protein 280)): (Segmentation:14-19 somites, RNA in situ) PMID:22706277; (Segmentation:26+ somites, RNA in situ) PMID:22706277
- flncb (filamin C, gamma b (actin binding protein 280)): (Segmentation:14-19 somites, RNA in situ) PMID:22706277; (Segmentation:26+ somites, RNA in situ) PMID:22706277
- gja2 (gap junction protein, alpha 2): (Pharyngula:Prim-5, RNA in situ) PMID:22075003; (Hatching:Long-pec, RNA in situ) PMID:22075003
- gpx4b (glutathione peroxidase 4b): (Pharyngula:Prim-5, immunohistochemistry) PMID:26315538
- hspb1 (heat shock protein family B (small) member 1): (Hatching:Long-pec, RNA in situ) PMID:18161059; (Adult, western) PMID:19238587
- hspb7 (heat shock protein family B (small) member 7): (Pharyngula:Prim-5, RNA in situ); (Segmentation:26+ somites, RNA in situ); 1 more
- im:7152855 (im:7152855): (Pharyngula:Prim-5, RNA in situ); (Segmentation:20-25 somites, RNA in situ); 3 more
- lama2 (laminin subunit alpha 2): (Juvenile:Days 45-89, RNA in situ) PMID:21246659
- lamb2 (laminin subunit beta 2): (Juvenile:Days 45-89, RNA in situ) PMID:21246659
- lamc1 (laminin subunit gamma 1): (Juvenile:Days 45-89, RNA in situ) PMID:21246659
- mef2ca (myocyte enhancer factor 2ca): (Pharyngula:Prim-5, RNA in situ) PMID:17537787; (Segmentation:10-13 somites, RNA in situ) PMID:17537787; 1 more
- mef2d (myocyte enhancer factor 2d): (Pharyngula:Prim-5, RNA in situ) PMID:17537787
- mir499a (microRNA 499a): (Adult, RNA in situ) PMID:27262998; (Pharyngula:Prim-5, RNA in situ) PMID:21880783; 2 more
- mybpc1 (myosin binding protein C1): (Pharyngula:Prim-5, RNA in situ) PMID:17239849; (Pharyngula:Prim-5, RNA in situ) PMID:17537787; 1 more
- mybpc3 (myosin binding protein C3): (Hatching:Long-pec, RNA in situ) PMID:24047589; (Larval:Protruding-mouth, RNA in situ) PMID:24047589
- myf6 (myogenic factor 6): (Hatching:Long-pec, RNA in situ) PMID:17638597; (Pharyngula:Prim-5, RNA in situ) PMID:17638597; 2 more
- myh7ba (myosin, heavy chain 7B, cardiac muscle, beta a): (Pharyngula:Prim-5, RNA in situ) PMID:21880783; (Pharyngula:Prim-15, RNA in situ) PMID:25671076; 1 more
- myhz1.1 (myosin, heavy polypeptide 1.1, skeletal muscle): (Pharyngula:Prim-5, RNA in situ) PMID:19216761; (Segmentation:14-19 somites, RNA in situ) PMID:17537787; 2 more
- myl10 (myosin, light chain 10, regulatory): (Larval:Protruding-mouth, RNA in situ) PMID:25671076
- myo18ab (myosin XVIIIA b): (Pharyngula:Prim-5, RNA in situ) PMID:27824130
- myod1 (myogenic differentiation 1): (Pharyngula:Prim-5, RNA in situ) PMID:23789100; (Segmentation:10-13 somites, RNA in situ) PMID:25725067
- myoz2b (myozenin 2b): (Pharyngula:Prim-15, RNA in situ); (Pharyngula:Prim-25, RNA in situ)
- notum2 (notum pectinacetylesterase 2): (Larval:Day 5, RNA in situ) PMID:23365253; (Larval:Protruding-mouth, RNA in situ) PMID:23365253
- nr5a2 (nuclear receptor subfamily 5, group A, member 2): (Segmentation:14-19 somites, RNA in situ) PMID:16162335; (Segmentation:20-25 somites, RNA in situ) PMID:16162335
- ppargc1a (peroxisome proliferator-activated receptor gamma, coactivator 1 alpha): (Segmentation:26+ somites, RNA in situ); (Pharyngula:Prim-15, RNA in situ); 5 more
- ppdpfa (pancreatic progenitor cell differentiation and proliferation factor a): (Segmentation:20-25 somites, RNA in situ) PMID:19067490; (Segmentation:5-9 somites, RNA in situ) PMID:19067490; 1 more
- prdm1a (PR domain containing 1a, with ZNF domain): (Pharyngula:Prim-5, RNA in situ) PMID:15623803; (Segmentation:14-19 somites, RNA in situ) PMID:17537787; 1 more
- prox1a (prospero homeobox 1a): (Segmentation:26+ somites, immunohistochemistry) PMID:16626681; (Pharyngula:High-pec, immunohistochemistry) PMID:19216761; 16 more
- pygma (phosphorylase, glycogen, muscle A): (Adult, RT-PCR) PMID:31747538
- pygmb (phosphorylase, glycogen, muscle b): (Adult, RT-PCR) PMID:31747538
- rbm24a (RNA binding motif protein 24a): (Segmentation:14-19 somites, RNA in situ) PMID:39323318; (Segmentation:20-25 somites, RNA in situ) PMID:39323318; 1 more
- ryr1a (ryanodine receptor 1a (skeletal)): (Pharyngula:Prim-15, RNA in situ) PMID:25671076; (Hatching:Long-pec, RNA in situ) PMID:17596281; 3 more
- ryr1b (ryanodine receptor 1b (skeletal)): (Pharyngula:Prim-5, RNA in situ) PMID:31383689; (Pharyngula:Prim-5, RNA in situ) PMID:22168922
- ryr3 (ryanodine receptor 3): (Pharyngula:Prim-5, RNA in situ) PMID:16249237
- smpx (small muscle protein X-linked): (Pharyngula:Prim-5, RNA in situ) PMID:32197943
- smyd1b (SET and MYND domain containing 1b): (Segmentation:26+ somites, RNA in situ) PMID:16477022; (Larval:Day 4, RNA in situ) PMID:17048253
- smyhc1 (slow myosin heavy chain 1): (Pharyngula:Prim-5, RNA in situ) PMID:19216761; (Hatching:Long-pec, RNA in situ) PMID:18480160; 35 more
- smyhc1l (slow myosin heavy chain 1, like): (Segmentation:1-4 somites, RNA in situ) PMID:12761854; (Segmentation:14-19 somites, RNA in situ) PMID:12761854; 6 more
- tbx6 (T-box transcription factor 6): (Segmentation:10-13 somites, immunohistochemistry) PMID:25725067
- tnnc1b (troponin C type 1b (slow)): (Pharyngula:Prim-25, RNA in situ); (Juvenile:Days 30-44, RNA in situ) PMID:31914689; 8 more
- tnnt1 (troponin T type 1 (skeletal, slow)): (Pharyngula:Prim-5, RNA in situ) PMID:19216761
- tnnt2c (troponin T2c, cardiac): (Hatching:Long-pec, RNA in situ) PMID:12761854; (Segmentation:20-25 somites, RNA in situ) PMID:12761854; 9 more
- tp73 (tumor protein p73): (Hatching:Long-pec, RNA in situ) PMID:14659876
- tpcn2 (two pore segment channel 2): (Pharyngula:Prim-5, immunohistochemistry) PMID:26679948
- tpm2 (tropomyosin 2 (beta)): (Larval:Protruding-mouth, RNA in situ) PMID:25671076
- tpma (alpha-tropomyosin): (Segmentation:10-13 somites, RNA in situ) PMID:18789916
- vgll2b (vestigial-like family member 2b): (Segmentation:20-25 somites, RNA in situ) PMID:17916448; (Pharyngula:Prim-5, RNA in situ) PMID:17916448; 1 more
- wfs1a (Wolfram syndrome 1a (wolframin)): (Pharyngula:Prim-5, RNA in situ) PMID:35325133
- xirp1 (xin actin binding repeat containing 1): (Pharyngula:Prim-15, immunohistochemistry) PMID:22355335; (Pharyngula:Prim-5, immunohistochemistry) PMID:22355335
- xirp2a (xin actin binding repeat containing 2a): (Hatching:Long-pec, immunohistochemistry) PMID:22355335
- xirp2b (xin actin binding repeat containing 2b): (Hatching:Long-pec, immunohistochemistry) PMID:22355335
- xpo4 (exportin 4): (Pharyngula:Prim-25, RNA in situ); (Pharyngula:Prim-15, RNA in situ)

Structure: slow muscle cell
A muscle cell that is small, darkly colored, with high lipid and mitochondrial content.
Identifier: ZFA:0009116
Synonyms: red muscle cell; slow muscle fiber
Parent terms: is a skeletal muscle cell
Child terms with annotated genes: slow muscle cell somite 14 (1); slow muscle cell somite 1 (1); slow muscle cell somite 4 (1); slow muscle cell somite 7 (1); slow muscle cell somite 10 (1)
